Organism: Drosophila melanogaster
Source: FlyBase gene groups

Members (1):
- sd (scalloped)

Gene group: Tea domain transcription factors (TEATF)
Identifier: FBgg0000736
Parent terms: subgroup of Helix-turn-helix transcription factors (HTH)
